has-mir-186
Homo sapiens, miRecords validated targets

Validated targets (1):
- P2RX7 (purinergic receptor P2X 7): PMID 18682393
